Factor: MLLT1 (MLLT1 super elongation complex subunit)
Organism: Homo sapiens
Source: GTRD 20.06 (part 2 of 5)
Method: at least one ChIP-seq meta-cluster of the factor in the promoter, -1000 to +100 bp from the transcription start site

Bound genes, continued:
BICDL1, RGS3, VKORC1L1, ITPR2, MIR4287, HDHD3, SGMS1, PRKRIP1, MED26, SMPD1, SRMS, DENND1B, ALKBH2, REEP6, EYA1, COG4, TRMT10C, EWSR1, CLIC4, LINC00957, USP38-DT, EPM2A-DT, ENSG00000235151, GNL3, ANAPC5,
LINC01359, AMMECR1, ENSG00000250299, METTL9, AC120024.1, RAP2C, KCTD3, ELP4, SUN2, RAB5A, NGFR, SUGP1, HSPA1L, ENSG00000229107, CDKN3, ENSG00000280211, NOD1, RNMT, AC127002.2, TRAPPC14, MT-ND1, FAM171A2, SNORD32A, NLRP12, RUVBL1,
ENSG00000269054, AL160271.2, FILIP1L, SEC14L5, MED4, PRDM5, SCARNA18B, ATXN1, AZIN2, MDFIC, PHF3, MRPL24, ENSG00000223791, ENSG00000224834, KLHL14, CALHM6, SRSF4, AC010654.1, LHFPL2, AC022784.6, ZNF569, ENSG00000229947, CLN5, HAAO, CALM1,
MCM7, RFNG, WDR62, ZSCAN16-AS1, ORC3, ENSG00000204685, ACTL6A, ENSG00000228015, ZFAT, C2orf76, DAPK2, ERAP2, HOXC10, FAHD2B, PLA2G6, RWDD1, SLCO2B1, GRB14, ENSG00000206120, PKN2, STARD3, ENSG00000258017, HDAC8, HMGB3P22, TMEM63B,
TMEM14B-DT, MOB1A, ZNF770, KRABD2, LINC02777, RPL38, ZBTB22, YAF2, SLC25A33, CLN8, RIF1, ZBED3-AS1, ZBTB18, OXA1L, ENSG00000277553, AC084346.1, NDUFAF5, PYURF, RPS6KA4, WBP4, MIR200C, USP4, DNMBP, CYP2F1, DDX17,
ZNF541, BFAR, HOXB8, HSD17B4, NTN4, ZCWPW1, APRT, GPD1L, C2orf72, LINC01117, CNOT12, IKBKB-DT, DEMA1, SUB1, SESTD1, LRRC47, ULBP2, ENSG00000237054, CALCOCO2, SNORA3B, MT-TK, CSE1L, AC008572.1, ARFIP1, SDHAF1,
AL133551.1, MTPN, BRD7, SMCO4, AC118553.1, ENSG00000279908, PDE8A, CCDC34, PTPN23-DT, FOXA3, STAMBPL1, SEC22C, PHF14, LIFR, HSD11B1L, ZNF675, ENSG00000270136, TPH2, METTL15, MAPKAPK5, CNTRL, CCDC77, ENSG00000256206, MIR6781, RFXAP,
FBXO10, CLUL1, ACTG1P25, SLC66A3, OSBPL1A, MT-TF, USP37, NAGLU, ENSG00000238021, ARL6IP4, SNAP91, ELAC1, FUT8, PKP2, LOC124901405, BDH1, ENSG00000273341, HGS, ENSG00000273674, GABRB1, PSMB8-AS1, LINC00958, ENSG00000272994, FAM47E, AP003068.1,
ZNF613, CHLSN, RCC1L, NDUFA6-DT, CCDC28A-AS1, AMOTL2, ENSG00000228201, C11orf98, ENSG00000183514, UTP3, MIR6068, SLC35F2, ALKBH3, SELENON, SNORD28, CCDC92, ZNF211, KIF23, ZNF460-AS1, RNU6-341P, AHNAK, ENSG00000231978, ARL5B, GALNT3, TMEM175,
OTUD3, DCDC2, AC087463.2, SCN5A, CALD1, KRT10-AS1, MRM3, DNAJC11, SLC35A1, TLCD4-RWDD3, AL627230.4, TTLL3, PIP5K1C, B3GNT2, RTL6, PHTF1, TFRC, RNF4, NIPAL3, CCDC134, ILK, ANKRD11-AS2, MAT2A, COQ9, ZDHHC1P1,
COPS7B, DOCK7-DT, DCAF1, CCDC83, ENSG00000225914, LENG8, MGAT4B, SMARCB1, ZFAND6, UBE2E2, ENSG00000244649, RELCH, LINC01925, NFATC2, NOP16, MAIP1, CCZ1P1, SMCHD1, SNX10-AS1, AC011498.1, TIPE1, PFKP, NSUN6, FTCDNL1, ATP11B,
ENSG00000272896, NHERF1, HLA-F, ENSG00000273062, MIR4422HG, AC026202.3, APBA2, ABHD11, NAT9, GRHL1, SGSM1, CFAP69, NKD2, DUSP3, RSRC2, VAMP4, STARD7, NUP85, CISD2, AC005597.1, EML2-AS1, ENTPD1-AS1, TOX3, BHLHE40-AS1, AC061961.1,
INTS1, ENSG00000250159, ENSG00000231536, MAVS, RBMS3, AC092119.3, LINC00426, EFCAB5, LIPE, ALG12, DOCK5, LPP-AS2, TIGD6, CKS1B, CASKIN1, PYGM, RPL4P4, MLLT1, CNTN4, PPP2R1B, ENSG00000224807, ERGIC1, NUFIP1, CTIF, NMNAT1,
ENSG00000279539, ZDHHC20, ENSG00000236643, SCARA3, GNA15, AC079447.1, AKAP1-DT, ENSG00000251537, SEMA3F, ABCC9, MIB1, GRAMD1B, BBC3, VGLL3, CASK, STEAP4, AC006058.3, AC119396.1, CHP1, AL355297.2, UQCC5, AC010761.5, NPR3, PARN, RRN3P1,
VPS26C, TOR2A, CTCFL, NUCLEOLIN, TRGJ2, WASHC2C, FAM169A, ENSG00000258048, SLC35F6, AL049796.1, EMB, HK3, TGFB1, ENSG00000278020, ENSG00000260992, NECAB3, KSR1, PDLIM2, PTMS, ZNF527, DNAAF9, FAM234A, ACACA, SNORA17A, SLC71A1,
MRS2, ENSG00000256073, HP1BP3, SMIM2-AS1, B3GNT5, RBAK, WDR90, LINC02482, AC084864.1, SPATS2, MIPEP, LOH12CR2, CORO2B, UNC119, FAM131B, ENSG00000230521, SPICE1, ENSG00000237419, BCAR1, VPS37D, MRPS2, NEO1, SLC9A2, ENSG00000105889, TOB2,
MIR4697HG, ENSG00000249679, AL034428.1, SDC2, LOC100287808, CCL27, TXLNG, ENSG00000262304, NPTX1, ANKMY1, LARP7, RAC1, AC051649.1, NRM, ZNF500, ENSG00000237945, SOX2-OT, SORBS3, LOC124903416, TGFB1I1, FLJ16779, BMP7, MMP11, HCAR3, ETV2,
AC018552.2, SLC35G6, THAP9, MAN1A2, NDST3, RNF103-CHMP3, TOR1AIP2, QRICH1, TMEM216, NR2C1, SNORD55, AP3B2, KCTD10, ENSG00000227803, HNRNPU, RAD17, EPCAM, GOLIM4, SLC39A3, ENSG00000280417, AL451007.2, DLL1, SMAGP, MYCNOS, TRAP1,
RUFY3, CKAP2L, AC233992.3, ZNF704, AC011450.1, ERLIN2, PTP4A2, TGIF1, BRF1, TLN1, NME1, C6orf47, TICAM1, ZKSCAN3, FBXO42, IPO9-AS1, MED23, SNAPC2, RGS5, PPDPF, ZNF521, MSTO1, LDB1, RIT1, PPAN,
COA4, AC084082.1, SEC24D, H1-5, IRAK3, ENSG00000223813, IL1R2, SPMAP2, SYCE2, SGF29, ALX4, RBM12, ENSG00000282870, STK4, PRKCD, TP53INP2, H2AC13, ENSG00000266036, POU3F2, CD47, NMT1, KHNYN, ADK, GTPBP4, HSPB6,
FOXA1, SQLE, KBTBD11-AS1, LEPROTL1, NME6, MELK, CLPB, NAMPT, SNRNP27, SCO2, ENSG00000267858, KDSR-DT, AP5M1, PDXK, IQSEC1, TMEM150A, SH3RF3, MTMR9, EIF4EBP1, THSD7A, CC2D2B, RBM33-DT, HOOK3, PPP1R8, SLC16A12,
PDXDC2P-NPIPB14P, ZNF561-AS1, H2AC8, ENSG00000267642, TOP3B, ENSG00000232963, FAM131A, BACE1, RNF207, TAFAZZIN, CDIPT, KCTD11, CPLANE2, BNIP3L, RNVU1-31, VEGFB, LINC01090, TNFRSF1A, ZC3H15, VMA12, MRPL11, C1orf105, C1GALT1P3, SPC25, DLL3,
PGGT1B, PROSER3, BSG, CHKB-CPT1B, LOC124900306, SNTB2, STK4-DT, LRRC4, PLXND1, PLEKHN1, GTF2A2, SHLD1, AC005280.1, HS1BP3-IT1, NCOA6, NIPSNAP1, SMYD4, UTP20, ZNF446, FAM162B, SAP25, ARX, BRMS1L, CCDC91, B3GLCT,
ENSG00000272273, BLOC1S3, GPM6B, EP400P1, AZIN1, RN7SL832P, BMS1P4, ENSG00000278883, ENSG00000256594, RPL23, PRRG4, MRC2, ENSG00000248861, AC034236.3, MT-TR, ZCWPW2, ASH1L, FAS, PLAA, ZNF860, ENSG00000246323, ENSG00000275674, GREM2, AC092068.1, NFU1,
CCL4, BRIX1, EMC1-AS1, RAPGEF6, ENSG00000258539, CLCF1, SMNDC1, ENSG00000149443, ENSG00000260519, TTC38, ENSG00000253893, KDM7A-DT, ZCCHC14, KCNIP2-AS1, CROCCP3, SEMA4F, FMO5, CLEC2B, HABP4, PCYT1A, PAX5, REL, SYNGR1, LIPT2-AS1, CCDC125,
CBX1, ORMDL1, MAMLD1, SRCAP, TMEM123-DT, DYNC1I2, DMKN, ZSCAN26, H2BC4, RIMBP3, RNF7, AC006146.1, RUNDC1, GGCT, PLAC8, LIN7B, ISM2, ADRA1D, AC015813.4, LOC124903931, AC090617.2, PGBD2, RPL39, TNFRSF11B, PKIA,
JADE3, GATA2, TBC1D23, PHLDB3, RNA5SP88, SNTG2-AS1, CAMK2N1, MIR4665, CGB2, AC011815.2, NRG1, DCAF10, DAND5, MAP4, KCND3, ABTB2, TRD-AS1, HAS2-AS1, C9orf78, NENF, YPEL1, CYP7B1, CCDC107, LINC02324, LINC00869,
C11orf68, SPAST, CDKAL1, CTNND1, EPHA4, INTS9, ENSG00000261067, POMGNT2, HAGH, KLHL36, CCNO-DT, CREB1, OCLN, ENSG00000272192, AC147067.1, SSTR5-AS1, MSI1, SAXO2, MCM8, TIMELESS, RMDN3, PPP1R14A, GREB1L, LRP12, OCIAD1,
MTND3P1, IRAK4, ENSG00000262692, AC016737.2, TSEN15, SNX10, SDHAP3, LINC01395, ICE1, ENSG00000186369, SOCS1, TRMT10BP1, BMPR1B, ADISSP, PFKM, TNFSF12-TNFSF13, EPDR1, ST3GAL2, AATF, SMG1P3, ENSG00000260498, ATIC, STEAP1B-AS1, MT-CYB, PGS1,
ZNF232-AS1, NUDT3, AL645941.1, CYC1, SLC67A1, AC104564.4, IL6R, ENSG00000276690, ENSG00000159216, TACO1, NAAA, STAG1-DT, IKBKB, PPP2R3C, ENSG00000224467, HSPA4, ZNF343, RLIG1, TMED1, CDR2L, ENAH, DEGS2, AC006299.1, TRGV3, NALT1,
TNFRSF11A, PRPSAP1, FHL1, ZBTB40, AAK1, TRIM35, RHOT1, KAZALD1-DT, P4HA2, MAGEF1, ETFRF1, PFDN4, RBM7, ENSG00000267436, RPS19, LOX, GLB1, ZNF764, DENND2A, GPR37, STX18-AS1, MOB3B, ENSG00000184414, ACAT2, ZFP36L2,
PLEKHA2, LOC105370777, TMEM141, AC012456.2, ZNF324, PDE3B, ENSG00000215006, RPL5P24, ENSG00000261595, LDHA, KRT16P6, HMGN2, MIR181A2HG, DUX4L18, TNS2, FBXL5, CRACDL, AGO3, ZNF517, AP003419.3, DYNLL2-DT, SNRPD3, KLHL7, LHX3, EVL,
RPL23A, TESC, AC010761.6, CELF6, SNRNP35, RNA5SP89, FBXL6, IFI30, C3orf62, TRIP10, RBM14-RBM4, SMAD5, LOC124900237, ENSG00000272172, ENSG00000258101, LCOR, INKA2, LIAS, MSMP, NR2F1-AS1, NRBP1, ICAM2, ARRDC3-AS1, NFIC, AL451085.1,
ARHGEF7, LHX4, BABAM1, DUSP2, ZNF565, RNA5SP445, CNNM2, SFI1, GUCY1B1, TAF1A, ZNF397, GLRA1, NTRK2, GDAP1, ZNF653, GRAMD2A, PIK3AP1, TMCO6, RAB3GAP2, CDKN2AIP, GMFG, ENSG00000214347, ENSG00000265451, RNF19A, RNF11,
AURKA, PRKD3, VPS28, SPN, NUDT9, MPV17L2, SMIM9, AC008735.2, LINC00200, RAG1, SH3BP2, ENSG00000233836, TXNIP, NMUR1, SRP19, CCDC88C, ENSG00000222438, ENSG00000280186, SMARCC2, PTPDC1, ENSG00000280233, ULK4P2, GRAP2, SNORA71D, ZNF37A,
CADM4, PCLAF, AC114488.3, RPL11, EML4, HOXB2, AL031710.2, ENSG00000253395, ENSG00000280671, PASK, NENFP3, ZDHHC4, ITGB3BP, SERINC2, SLC6A17, ABCG2, UBTF, MAPK13, MRPS6, ZNF790-AS1, FAM53B, ATM, ENSG00000279491, CCDC124, TRABD,
LINC00466, OST4, NDUFAF8, BMP4, GOLGA4-AS1, ISCA2, TAF1A-AS1, OSBPL11, MIR638, ZNF593, EIF4H, SHLD2, TMEM9B, EPHA3, UQCC6, ADGRE2, GABBR1, PGAM5, ENSG00000274396, MIR548C, IQSEC2, SNRNP48, TIA1, LERFS, SCN3B,
CFAP99, ASB13, AL080276.2, SMPD4, JAG1, MIR5691, ACSS2, MARCKS, ENSG00000268889, ACADS, POMC, LDHB, ARHGEF17-AS1, UQCRFS1-DT, ENSG00000273106, MORF4L2, KLF10, CFLAR, PSMA5, LINC00857, AC007619.1, CERS2, RNA5SP532, SEPTIN7P13, KRIT1,
COQ7, TM2D3, NBPF19, SPINT2, ISYNA1, SVOP, ENSG00000245112, FDXR, ENSG00000255236, MAP3K1, GALNS, POLR1H, YES1, SGK3, TRAPPC2, SYCE3, PPP1R15B, MBLAC1, PAPOLA, RNU6-836P, LUC7L2, MYH10, LRP2BP, MICALL1, WAS,
TRUB2, PRORSD1P, RAB11FIP5, ENSG00000245322, CCDC146, HOXB3, DPF2, NPHS1, ZACN, CABP4, SMARCD3, ENSG00000267280, MIR3684, ZNF829, ACBD3, ITGA3, AKAP2, NEUROG2, RFK, CRYBG2, SHANK2, ZSCAN22, PTGR3, CHN2, GATM,
RNU5E-4P, LRRC37A3, DDX56, ENSG00000263212, ENSG00000253669, C1orf21-DT, RAB4B, TUBB6, ENSG00000274922, ESYT1, PEMT, EPHB4, ABCC5, ZIC2, ZFAS1, SLC25A45, SETD5, OXTR, RAD21L1, SNAPIN, CCDC85C, RNA5SP60, PLA2G4E-AS1, CACUL1, H2AC14,
MAP2, SAMTOR, FHDC1, ERCC6L2, GRK4, CCDC74B, ENSG00000282995, LSM14A, YME1L1, YWHAE, TAF5, C10orf143, SDHAF4, EXD2, LOC646548, AIMP2, CYBC1, ZMAT3, METTL2B, SLC43A1, GALNT18, AC078846.1, PGPEP1, MRPL53, SMARCD2,
YIPF4, HENMT1, LINC01169, FSD1L, ENSG00000260235, CIAO3, ENSG00000253582, IRF6, UBAC2-AS1, ABRAXAS1, LOC105371083, ENSG00000254554, TBCK, WIPI1, QPCT, ENSG00000228322, GON4L, ENSG00000240050, TUBGCP3, ENSG00000267265, SUPT5H, PPP3CC, EHMT2, ATF1, MGRN1,
DPF1, EMID1, AL592071.1, LMTK3, TESK1, FDFT1, JPT1, ADAMTS16-DT, CTHRC1, SLC35D1, FAT1, MZT1, UFD1, PNN-AS1, TMSB4X, HMBOX1, AL008635.1, RBP2, PHIP, UBXN2A, ZNF420, RABGAP1, ARL13B, TCF12, TMEM176A,
TRIM68, MX2, CITED1, SRSF5, ICMT, AL160313.1, IFT122, DSEL-AS1, FHL1P1, COPS4, LMX1B, RAPH1, CD200, MBD4, STX10, GNPTAB, CD33, LAMA4, BMPR1A, LINC-PINT, UBE2S, KCNIP1, AL157888.1, KLF3, LINC01145,
SCLT1, TRIP13, S1PR5, AF129408.1, RWDD3-DT, FAM222B, FSTL3, CIB2, FAM228B, DMTN, ARF6, MYO1D, SNHG33, KISS1R, MIR616, LRRC37A6P, LINC00885, NIBAN2, UBE2D3, CRAT, ATOH8, ENSG00000228043, SLC25A28, MIR4449, VSTM2A,
AC079174.1, VAV2, SNORD101, PPARD, ENSG00000154874, LRPAP1, C4orf36, ESRRA, RPS29, MYDGF, FER, ZNF251, MSMO1, ZFYVE19, SAMD11, LOC124900217, MXD4, RNA5SP390, BZW2, ENSG00000260729, RPL10P7, WDR82, PLSCR4, ENSG00000223635, USP6NL,
OSGIN2, TMEM14A, CDHR1, UNC5B, ZNF546, FDPS, NUP155, NFKBIE, GRB7, RPS9, LINC03100, AC023509.3, ARHGAP6, COA8, NGDN, ATG4B, GPR108, TRA2B, NUDT16L1, PROM2, POPDC1-AS1, CASD1, LMBRD2, PREB, RPS15AP1,
ADPRM, WAPL-DT, ARHGEF39, CTTNBP2, NHLRC1, PLCG1, AC124861.1, ZNF839, SEC24B-AS1, EBAG9, MIR4425, SYCP2, LOC105371789, ENSG00000259867, ENSG00000253102, LINC01775, EIF4G3, MKNK1, EEIG1, KBTBD11, PDGFB, TOP3A, WDR77, SLCO3A1, FIGNL1,
COMTD1, AC010487.3, GPR199P, AP003900.1, ZZZ3, STAU1, AC097358.2, SLC15A3, OSGEPL1-AS1, UBXN7, COG8, MBOAT1, LOC105377603, LINC00574, AC093752.2, CBX3, RFX6, YPEL3-DT, ATP5PF, ICA1, PRR23E, AC140725.1, CCDC169-SOHLH2, RPS3, LNC-LBCS,
CCND1, CRTC3, RDH13, CASP8AP2, HDGFL3, MTCO3P47, ADGRL1, FOXC1, MED31, ZNF687-AS1, GORASP2, MGAT5B, RBPJ, PDE4DIP, CBR3-AS1, OPA3, RFX8, RNA5SP242, VEGFC, CCDC3, ENSG00000271727, NIFK-AS1, NAGPA-AS1, CCDC39-AS1, SMIM10L1,
TTC14, G6PD, MGST1, HHATL-AS1, ANP32B, MAGT1, ENSG00000268790, MTCH1, FAM168A, OPA1, XRRA1, LGALS8, CCDC82, SRA1, POLR2E, CD274, CIAO2A, GADD45GIP1, LARP4, OTUD7B, ADARB1, ZNF385B, ARPC5, TFCP2, BID,
LANCL2, WWP1, CENPBD1P, ZWILCH, RPL32P3, H2AC6, SNX5, PLEKHA1, MIR7-3, BTBD1, ARHGEF2, ACAA2, LINC02361, SKI, ARRB2, INTS10, VPS35, NRDC, ELF2, ITGA5, RAD51-AS1, ENSG00000274934, LOC101927687, ENSG00000270344, AMD1,
CUL3, INTS12, LINC01465, CACNB4, ZNF555, SLC25A3, ZNF600, KLHDC2, TUT1, NPIPB2, ENSG00000254348, CAMK2B, TM7SF3, CCND2-AS1, NACC1, ZZEF1, MRAP2, ERICH3, AC002368.1, GLIPR1L1, YIF1B, ENSG00000271380, HOOK2, PDIA5, ENSG00000279306,
ENSG00000213904, TNFSF10, PAX3, FLJ13224, ADAM28, NDUFS2, TM7SF2, ENSG00000268266, DENND5B-AS1, ADGRB3, ENSG00000259609, MC1R, C20orf204, ASPSCR1, ENSG00000228801, HGH1, SSNA1, XRCC3, TTC32, UNC13A, C19orf38, DDX59, FUS, ABCA2, C1RL,
BAZ2B, H2AC15, PPP4R3B, KCTD15, PCDHGC3, FLOT2, ADRA2A, ENSG00000265118, ANKRD9, TMEM72, LINC00261, RNASEH1-DT, ENSG00000228782, ZNF589, LINC03033, CCR10, KRT18P31, RSL1D1, SNX21, AL596087.3, FGF13, RETREG2, NUP37, TRAM2-AS1, MED16,
STAMBP, TMEM74, CASC11, ENSG00000280426, RHEB, PPTC7, MED8, COX6B2, EMP3, CRTC3-AS1, PANK1, ACTG1, MDN1, GRIK4, TAF9B, EHHADH, HPDL, TRABD2B, SNORA16A, TMEM131, TESMIN, PARP10, MED1, PCBD1, ARNT2,
AP1B1, SMAD2, NUDT7, SLC6A16, MCM4, KIF21B, Z95114.4, ENSG00000272259, AF131216.4, ENSG00000272762, NID1, BLVRA, BCAP31, AC005288.1, KLF6, UBE2R2, AFG1L, USP24, RPIA, NUDCD3, NCAPD3, AL022313.2, AL109614.1, RPS15P2, POLL,
SGPP1, HEBP1, LINC03009, CLDN12, RBM20, ANKRD52, ING5, ACKR2, RPS20P28, TIFA, FBLN2, AC004466.2, LINC01143, ENSG00000262302, LAMB3, DNAJC9, ENSG00000271040, PPIC, CIAO1, AL157762.1, DLGAP4-AS1, KRTAP5-AS1, ENSG00000283563, AKIRIN1, FGD5-AS1,
C14orf119, CNN3, NMT2, CFAP68, SNX1, RNASEH2B, ENSG00000220412, WASH3P, AC022113.1, AC008543.5, ENSG00000233825, DDX60, MAST2, OSGEP, GLUD1, AC008525.2, NTF3, NUTF2, LZTS2, AL023693.1, MTF1, DNAAF6, USP34-DT, WRAP73, ENSG00000167774,
ARID4A, ITPK1-AS1, RNPEP, PIGU, TIPIN, PAQR9, CCDC71L, NSUN7, MRPL12, MRPS33, ACP1, CSTF3, PLEKHM1, SNX12, ENSG00000183308, AL355490.2, ADAMTSL1, CWC27, POGLUT3, ENSG00000255198, ENSG00000272476, CTTN, CSNK1A1, HECA, RNA5SP82,
CABP1-DT, PRAC2, ARHGAP1, ENSG00000234678, AC010719.1, PARP15, CDC5L, DCPH1, LINC02202, ENSG00000238058, RBX1, IGHJ6, ASRGL1, TBC1D16, FAM24B, MAP7D3, RC3H1-DT, PTRHD1, SERINC5, ENSG00000245910, LINC01409, RHBDL3, SUSD1, ZNF627, ENSG00000254027,
ENSG00000279692, BLTP1, RNU6-299P, AC125613.1, HPN, PITPNB, ENSG00000278217, FRMD4B, XYLT2, PRKAR2A-AS1, AC092720.1, C1orf220, PDCD4, SLC7A6OS, TSC22D1-AS1, CARS2, C1GALT1, MBNL1-AS1, FITM2, MAX-AS1, AC007686.3, SLC4A11, HEXA, ARPIN, MAGIX,
TM2D2, ELOB, SBF2, SUDS3, OIP5, LNCATV, DHX37, PTH1R, DENND6A, ENSG00000242242, TNFRSF1B, TCP11L1, NFATC2IP, NME2, DIAPH2, FOXD3-AS1, AC126763.1, FAM107B, ZFP64, EPN2, C2orf15, AC128687.2, ENSG00000246560, RASSF8, SIX1,
CHEK1, MKX, DHX57, TMEM60, ABCA5, MRPS31P5, AKR1C1, EPCIP-AS1, ENSG00000234699, NCBP2AS2, ATRN, DEK, AC018653.1, RPS10, SNORD25, ENSG00000248092, PIGK, PUS7L, MAK16, NUDT11, SHISA4, MYNN, CLDND1-AS1, VMA21, ZNF800,
ARHGEF6, ARHGAP42, LRRC41, KPNA1, AP005329.3, BAG6, TLNRD1, ENSG00000277966, ATXN2L, GPATCH4, SF3B2, PRPF38A, NPL, ENSG00000227514, COX16, NPAS1, KIF14, DIS3L-AS1, AP2S1, TTC12-DT, CDC25C, RPP38, BST2, ZNF608, SMG7-AS1,
LOC124900372, WNK4, MRPS18A, GRIA2, DONSON, LYRM4, PTPRD-AS1, DNAJC21, DDX11, RAB26, AC051619.8, MOB4, C2CD2, ENSG00000234026, AC010319.3, BEX3, MAPK12, TGFBR3, KLHL42, ENSG00000272384, LOC101928499, GPN2, MTCH2, MCFD2, SMYD2,
ADCY3, CEACAM21, JPH1, ENSG00000176912, AC092468.1, LINC01585, LAMTOR5-AS1, ENSG00000259700, LINC00863, INKA2-AS1, ZBTB45, SRSF3, MLH3, JADE2, TRAM1, AC007637.1, YWHAH, SBF1, AC025442.1, CYFIP1, HDAC11-AS1, UBQLN1, ENSG00000273961, NAV2, EIF2B3,
PLOD2, DDX50, AL117335.1, GAMT, NUB1, PDZD2, STKLD1, HSPA6, ENSG00000165121, AC112907.3, MTUS1, ENSG00000258568, NABP1, CIITA, TCF7L1, PLEKHG3, TMEM35B, PNRC2, TSPAN12, ATN1, GHR, MTO1, TRGV7, ENSG00000227262, ENSG00000226212,
REV1, AC011461.1, EPOR, MYL12B, FOCAD-AS1, SLC35A3, LYPD5, RNF126, CHURC1-FNTB, ENSG00000282278, SRRM2-AS1, HOXA13, UTRN, ZNF585B, PEX5, TM4SF1-AS1, SAFB, HMOX1, CD80, ENSG00000217801, CD101-AS1, ENSG00000206828, SNCAIP, ENSG00000264187, ENSG00000249421,
AC004908.2, SEC11C, AP002433.1, DHX35, ABHD2, LSS, PTPN9, NELFA, CLEC4G, FKBP14, EFEMP2, UBE2Q2P13, ATPAF2, HACL2, DHCR24, PEX7, SATB2, ZDHHC13, SNRNP200, ADORA2A, POLR3D, GREB1L-DT, PPP1R3F, GM2A, FAM234B,
HOXC6, ELF3, PRMT5-DT, MAFG, PARL, TRG-AS1, ENSG00000258881, LPIN1, PDP1, LINC00629, AP001160.2, SAT2, H2AJ, SLC66A1, MIR4435-2HG, ATP5MJ, TBL1XR1, SLC35H1, RPA3, CSGALNACT2-DT, SF3B4, AC044849.1, SAXO5, RAB15, NDUFAF7,
ADCY8, AL035701.1, ENSG00000169084, STAG3L4, DNMT3B, THAP2, ENSG00000272916, C17orf58, HSD17B14, CHD4, ENSG00000237955, BCAS3, ABCC5-AS1, NAT14, LOC124906892, DENND2B, MIR4674, COA6-AS1, TSLIG1, GDNF, AL513211.1, LHX2-AS1, LTK, ENSG00000267239, CEACAM1,
CNPY3, TBL3, CCDC171, ZNF607, DCTN6, FIRRE, GDI2, SLC16A13, SFXN2, PLCL1, MYL12-AS1, LHX2, PRLR, UBE2D2, ANAPC11, LINC01506, EXOC6, ENSG00000253618, GPT2, ELOVL2-AS1, TMEM167B, RPP14, TPGS1, DHRS7, AL365181.4,
TRPA1, AC015967.1, MAPK1IP1L, GPR75, TET1, ENSG00000275294, ENSG00000261459, KCNK12, ERF, WDR70, MRPL35, ZNF76, CHPT1, WNT2B, ENSG00000273299, EPPK1, TTC41P, MIR142HG, ICAM1, SERPINI1, APOBR, COMMD10, NAPEPLD, MYCBP, RNH1,
PDZK1, ARHGAP23, DUS2, AC015712.1, DAAM1, HTRA2, FLII, GSK3A, ARRDC2, ATP1B3, EIF2AK1, VANGL2, EEF1AKMT3, TGOLN2, TENM3, ENSG00000203497, GLMN, PLCG1-AS1, ABL1, EFL1, CHCHD3, PLEKHA3, ADAM22, DGKE, RMND1,
ENSG00000260537, SF3B3, FBXW2, CDC73, POLB, MIR3142HG, ENSG00000200895, PGD, ATE1, ZNF407-AS1, ANKRD13C-DT, KIF23-AS1, ENSG00000227508, SNORA72, ADSS2, ATPAF1, EXOC3L1, MFF, TOB1-AS1, WDR45B, SCAP, CRYGS, ACSS3, FGD4, ENSG00000263917,
UGGT2, ENSG00000229140, ENSG00000269038, APPBP2, KAT6B, CCDC149, TP53I3, ZFPM2, MIMS1, CHD9, NDE1, CMPK1, GARS1, ARMH1, H2BC21, LCDR, TMEM253, SNAPC3, AP3B1, MNX1, SBSPON, ERG28, LINC02724, TARDBP, AGBL5-AS1,
ZDHHC18, ENSG00000259577, ENSG00000278334, SNHG4, RELN, LOC124909376, PTGER2, MATK, TRMT44, MIR4513, AC018680.1, LIPT2, ZNF100, DRAXIN, SWI5, GRTP1, TLK2, LOC102546299, UXS1, CYP4F12, PRRT4, STK11, NDUFV1-DT, GPR143, ENSG00000255872,
ENSG00000276412, SLC41A3, ZBED5, ALPK2-AS1, SLC4A8, HSP90B1, RPS15AP11, ST6GALNAC2, AC135050.5, STXBP5-AS1, BABAM2, ENSG00000267750, ZDHHC20P1, SRSF11, GUCY2D, GATD1, MICAL1, SLC37A2, TMEM68, AC134682.1, DTL, FLAD1, SGTB, TMEM45B, PLOD3,
ADAP1, NUP42, TLCD4, EPHX1, TRIP4, IRF2, MIR5588, PDF, MAPK4, NIM1K, RPL37, ADIPOR2, LOC100507053, ISY1, DCAF7, VRK1, PIP4P1, CHODL, CTDSPL2, ENSG00000250634, ERG, MID2, TGS1, AC026202.2, NFKB1,
SEMA6C, AC118755.2, CHRNA3, SLC30A1, DUSP28, NCBP3, TLL2, JARID2, PRKG1, PECAM1, SPX, ALG5, IP6K3, SCN4B, CEP70, MED13, ETFBKMT, AC068025.1, FKRP, MLF1, DOC2A, ENSG00000263620, HNRNPR, RPL37A, ENSG00000256100,
FBXO25, GRIPAP1, CUX1, RIPPLY2, WDR41, FUCA1, ZNF701, SLC20A1, AL359979.1, ENSG00000281501, RCOR3, ZBBX, SH3KBP1, TET2, HIRIP3, COX7A2L, ENSG00000229766, TSC22D2, HAUS7, MTMR3, RGP1, ST7L, CDC16, UQCC4, LEMD1,
WWP2, MRPL2, SLC2A4RG, NLE1, AC025287.2, CARM1, MTNAP1, LRIG3, CAGE1, TTC6, DIPK2A, TMEM62, FRA10AC1, AL691403.2, NSUN2, IFT74, ANAPC4, NUDT19, SLC26A11, TAPT1, ENSG00000258924, ARF1, MAP4K3, JUND, MAP2K2,
AC020910.5, MRPL46, ANKLE2, DNAJC25-GNG10, TEX2, RNVU1-6, CAPN7, ENSG00000269590, AP006287.2, CPNE5, ENSG00000283635, PSRC1, LOC124900443, HES2, FBLN1, SPACA1, LINC01779, NAA40, LRIG3-DT, LRRC1, CCSAP, MRFAP1L2, AUNIP, AUP1, PRKD3-DT,
ADAM19, INTS14, POLR2G, DDIT4, AP002478.2, FXNP2, AL512625.2, EBF1, PCBP4, TMEM39A, CAMK1, EDC3, LMX1B-DT, DIPK1C, ENSG00000271857, KDM1B, ZC4H2, IL11, PPIA, PINLYP, DIS3L2, ENSG00000233275, URAHP, THBD, TTC39A,
ENSG00000223799, LINC00662, RHOBTB1, B4GAT1, ELOA, RFX4, CSK, CAMK1D, MORC2, AL357033.3, ADORA1, SMDT1, CYBA, TXNDC16, DEF8, SLC27A3, AC114730.1, RTKN, SAAL1, SMG1P5, TRGJ1, NCAM2, CYRIB, FAM221B, ABHD3,
CCDC170, ENSG00000230337, ENSG00000214330, ENSG00000242073, TMEM138, CDK13, HOXA6, PPM1K, FASN, ABCB10P4, PLEK2, GLTP, UCP2, ENSG00000279140, HMG20A, LOC105375781, MPC2, DMXL2, WSCD2, GPR39, PSMA2, C1orf174, ZNF134, DDHD2, COIL,
GLMP, MIXL1, PITPNM2, B4GALT1-AS1, ARHGAP24, MAST1, THUMPD2, AARSD1, ANKRD19P, BCL2L2-PABPN1, C11orf21, BCL7C, AC087239.1, BLTP3B-DT, OTUD6B, AC019133.1, DOCK2, AC015911.2, MARVELD1, WHRN, MSH6, LDLRAP1, KATNIP, TKFC, LDHD,
AC007950.2, ENSG00000119812, MELTF, SULT6B1, SYNGR2, CCNC, C19orf47, SHISA5, CAP1P2, DLG5, MORF4L1, AC098614.1, ENSG00000262099, ARRB1, RBM26, AC245014.1, SPHK2, TNFRSF19, ENSG00000260404, ARHGEF16, CPT1B, CDC42, DIAPH1, CS, ENSG00000256591,
ENSG00000233203, ZNF692-DT, FUOM, TGFBR3L, ENSG00000235181, AC079949.1, SMO, ASB8, NNMT, ABHD14A-ACY1, AL049780.2, PAQR3, GLRX5, AC055811.3, MT-CO1, PRELID3B, C6orf141, ZFP82, SKIDA1, HELZ2, RAD21, ENSG00000141979, RNU4-75P, COPS3, NUP88,
TASOR2, ENSG00000239445, TRAJ40, RPL10, PCSK6, GABARAPL2, ZNF337-AS1, ZNF652, BCL2L12, EXOC8, ANKRD18B, DAW1, ADCY1, ANKEF1, CSRNP1, FOXK1, RBL1, PIK3CA, ACOX1, SEPHS1, GRB2, MCF2L, ATAD3A, H2BC26, MTHFD1L,
AKIRIN2, RNF44, SURF1, PTCD3, PELP1-DT, UBE2Q2P1, LOC93429, PHF1, OGDHL, DDX31, RER1, AC068205.2, GFY, AL109976.1, DCAF4, CCDC174, PRDX1, FNTA, LPXN, TOR1A, TSPYL5, PHAF1, AC139530.1, LRRC42, ARPC3,
ECE2, ATP5MC1, RNF215, HOXA7, CD82, FUT4, WDFY3-AS2, GOSR1, RAB5B, AP2A1, PWP1, SLC4A1AP, LINC02774, PTBP1, LINC01012, DOCK8, FAM90A1, CTU2, ENSG00000184068, AC008403.3, PIPOX, EPHA1, DAPK3, PREX2, KLF16,
CACNA2D1, ENSG00000197536, RPL5, FAM86HP, LCORL, TGFA, IHH, DNAJB6, ENSG00000164616, SPTLC3, ASPHD2, GREM1, ENSG00000259461, TMEM120A, ENSG00000258224, CDK5RAP1, ENSG00000283202, ZNF865, AC106028.5, AKAP19, FAAP100, AP001412.1, SCAMP1-AS1, MICOS10, ACSM1,
TRAJ19, CYP39A1, PTPN18, ACVR2A, EFHD1, MCM2, AC074212.1, RHBDD1, C22orf46P, FAM171A1, RUNX1T1, TMEM144, ZNF26, ENSG00000269307, XPO4, DAP-DT, PPT2-EGFL8, NPM1, ABHD12, ENSG00000224207, FAM8A1, NGLY1, NUMA1, NAA38, UBE2F-SCLY,
TMEM11, DHX33, CYP27A1, NOL7, CYP1B1-AS1, FBN1-DT, AP1S2, ATP6AP1, SLC35D2, COPG1, LRATD2, TMEM121, AC103952.1, MEIG1, ZBTB44, SDC1, MCRIP1, ENSG00000228667, ALAD, ZCCHC4, HCFC2, DNAJA1, PLK3, ZNF773, ENSG00000268614,
TSN, NICN1, HK1, AL645608.1, RPS6KB1, RNU6-432P, TEX9, PGM1, PCNX4, ENSG00000265897, PLAT, SLC25A24, ENSG00000188185, NCKAP1L, ENSG00000271200, CFAP92, RHBDD3, AL158211.1, TAF1C, PSMD9, CARF, ENSG00000256030, LINC01128, BEND6, LMNTD2,
MS4A14, HACE1, GAD1, GPHN, AC142472.1, DDX42, C8orf76, ARHGAP28, MIR5188, ADAM10, AC073389.1, PHC2, MIR7845, PRXL2C, LMBR1, ZNF430, MSI2, ENSG00000250651, DDX46, SAXO1, LSM4, PTGR1, TAF5L, RSRP1, SNAI2,
RASSF8-AS1, LOC124904695, COX6C, TMEM238, WASHC5, ZCCHC3, RPS18, CKAP2, PLEKHF1, HOXD3, FRG1BP, ABT1, ENSG00000270896, AC073263.2, TTC21B, UNC79, PACSIN2, TMEM69, ZNF687, NUCB2, RNVU1-21, POMP, ENOSF1, TCEA1, LOC124901449,
SNORA14B, ENSG00000280530, AVPR1B-DT, P4HA3, SNHG16, MYCBP2, DCAF8, HNRNPUL2-BSCL2, TRIM56, SAMD4A, MAGOHB, ZNF436-AS1, SUMF2, PDE4D-AS1, RAPGEF4, SLC35B1, SLC25A23, FEZ2, KCNN2, RTEL1, KBTBD4, BPNT1, PACRG, ENSG00000272894, ILRUN-AS1,
ITGB8-AS1, ENSG00000224040, CHMP5, PLLP, SOS1, ENSG00000247317, TSKU-AS1, EGR1, TMEM177, HYAL3, SNRPB2, ENSG00000231154, MSH5, ENSG00000235748, MRTO4, LY6G5C, RNU5E-6P, HOXB6, ENSG00000271474, AC068389.2, ATP10B, AL135960.1, ISM1, PSEN1, NEURL4,
FHL3, PRSS22, RFX5, SMC3, AL139099.2, ZSWIM7, NDUFB1, TYMS, TECR, STPG2, ENSG00000215440, TOMM5, CD81-AS1, DDX39B, PRPF40A, HMOX2, RREB1, PFN1, ENSG00000234685, VPS33A, PPT2, SAP30L-AS1, ENSG00000279799, CSE1L-DT, GSAP,
ENSG00000214189, SNORD59A, B9D2, AC016877.3, ENSG00000279742, ZNF284, CDAN1, AC095057.2, ERC2, LINC02210, MAN2A2, ENSG00000151327, TYW3, DYNLL1, IPO7, CGREF1, PSMD14, STUB1-DT, AVEN, GGH, ZSWIM4, SDS, SGSM3, CEP72, SLC18B1,
UBFD1, SNORA32, PDXP-DT, AC010980.1, PSD4, TAF15, FOXS1, RELL1, ENSG00000253853, CFAP54, HMGA2, ABHD6, TRAV36DV7, LINC01431, MIEF1, NAT10, SFSWAP, ZFAND1, ZNF774, VPS8, FGF18, MTHFD2, EIF4EBP2, TMEM222, ADI1,
PROC, DGKI, HIBCH, GOT2, DST, MT1X, SYT5, ENSG00000130703, MPP3, NRG2, ARL5A, COL8A1, CACNG2, SCIRT, PMM1, OTUD6B-AS1, CBL, ENSG00000263627, KIF18B, CCNB2, ENC1, DHRS7B, SNX19, MED29, CBX5,
ENSG00000281348, GPANK1, BTBD2, IMMP2L, ARL5C, ENSG00000251107, NDRG1, FAF1, TRIM3, TRAF3IP2-AS1, RNU11, HOXD8, AC009686.1, KBTBD8, FAM114A2, INF2, GPR176, TRAJ60, UNK, FAAP20, ARHGEF18, AL139099.4, TTC39C-AS1, ENSG00000233529, YWHAB,
PHOX2A, CIMIP2C, HSPA9, AMFR, GFPT1, NF1, KNTC1, SLC22A2, PLEKHG4, CCDC63, RCAN3, EXOC3, SLC46A1, DCP2, PHF10, PGAP2, ENSG00000158169, APAF1, RNASET2, WDPCP, EI24, PLPP6, TRAF7, COA5, MAD1L1,
LITATS1, ATP8B2, AFF3, GPX4, TIMCC, ACAD9, RAD9A, AC016700.3, ENSG00000246263, CYP2R1, VTI1A, ZFP36L1, FZD8, GMNN, SCRN2, QPCTL, CEP57L1, TMEM163, SEPTIN7-DT, CD99, MYO6, LOC124902629, ENGASE, ANKH, MIR3124,
PICART1, MISO1, SHE, PGAP4, COX6A2, RNF138, KLHL26, NDUFS1, G3BP1, PLAU, MIR3661, DUSP16, AC098850.2, ENSG00000244879, BAG1, PBX2, TNFSF13, MACO1, ISCA1, FBXO8, ZBTB5, FIBP, AL023803.3, AC080013.5, MAML1,
TP53I13, COG2, UFC1, LPAR1, MTMR7, STC2, SIK3, RAP2A, ENSG00000250600, GPAA1, EIF5B, CIZ1, MARK2, COX19, ASF1B, PCDH7, PRANCR, ID1, PDCD6, AC008764.6, ZNF347, ZNF516, FNDC11, PPIF, RAB19,
RAB3IP-DT, RBM45, ENSG00000228532, ZGPAT, KLF11, CNTNAP1, ENSG00000274760, ENSG00000233268, GRK3-AS1, NOP56, IL6ST, RRAGB, CACNA1A, NARF-AS2, C19orf44, CRACR2A, PRR4, MBIP, H4C12, RNF150, ENSG00000250654, LRATD1, TMEM256, ALG1L10P, H1-2,
ENSG00000259130, ENSG00000223473, RPGRIP1L, RBMXL1, ATP11A, DNLZ, AC007493.2, ERCC8, SLC27A5, BCL9L, LZTR1, ZSWIM5, RBMS1, SLC35E3, ENSG00000233491, AAMDC, SNORA44, ENSG00000272663, TRUB1, C3orf18, AC023906.3, AC008115.3, PANK3, UNC50, APOBEC3D,
LOC392787, DACT2, AC125611.3, VWA8, POP5, ENSG00000204860, MAP3K9-DT, AL591030.1, FANCI, GABARAP, LTBR, CHMP4C, AL358790.1, MIR4521, SH3D19, GTPBP3, ITFG1, PGAP6, MCM3AP, USF3, FOXQ1, SHBG, AL139099.1, MTX3, CDH7,
PLA2G7, RPL27A, ELL3, HIF1A-AS3, OARD1, SLC25A20, FTX, UBQLN2, FRG1, MRPL4, RARA, SMIM14-DT, BRWD1, MAFA, DLX2-DT, ZC3H7A, MIR3925, ENSG00000216331, GCFC2, ENSG00000257355, TNFRSF8, SUCLG2, AL162497.1, CRK, PI4K2B,
SLC12A6, CIAO2B, SEPTIN7P2, NRN1, STK40, CACNA1D, AC079305.1, MTHFSD, AQP7, DMTF1, DDX49, DNAAF5, AL020997.2, FBXO48, FGD6, RANBP3-DT, RTTN, ZNF445, GPBP1, CIDEC, ESYT3, CEP170, TIGD3, RAB31, CDC42BPB,
RABGGTB, DCLK2, SH3GL2, NOD2, MPDU1-AS1, CTDP1-DT, ANGEL1, WWTR1, ENSG00000267532, ZNF559, SIAH1, ENSG00000279879, AL158832.1, LOC124904411, DNAJC27-AS1, KCNJ2, AC068473.5, MGAT5, BCOR, GPR179, TVP23B, ENSG00000266969, ENSG00000268364, STIM1, SNORD37,
PSMA7, RAB32, TREX2, ENSG00000261416, ZNF490, SIRT1, AC104564.3, KDM4B, ENSG00000238164, KLHL13, PLXNA2, PHLDA2, ANKS3, C12orf42, KDM6B, MSH3, ENSG00000163156, MTERF1, ARHGAP9, PSMD5, PPCDC, GBX2-AS1, DBR1, FNDC3B, NID2,
TBX20, ELMOD3, PTGES3L, ATP6V1E1, PEX2, ZKSCAN8, ENSG00000278773, WDR12, DNAJB2, WARS1, ATG13, ARAF, TGFB2, RP9, ZMYM6, VWA3B, SNAP29, SS18L2, ARMH4, MDH1B, LINC00921, NOTO, RRM2, INPP5D, LAMTOR3
